# ulcerative colitis

Organism: Homo sapiens
Source: Harmonizome dataset GWASdb SNP-Disease Associations
Set type: disease
Association: gene-disease associations by manual GWAS curation
Measurement: genetic association by data aggregation from genome-wide association and other genetic association studies

A colitis that is predominantly confined to the mucosa located_in colon and includes characteristic ulcers, or open sores. (Human Disease Ontology, DOID_8577)

Genes (53):
IL33R, CCHCR1, IL18RAP, IL18R1, SLC9A4, IL23R, SLC9A2, OTUD3, FCGR2A, IL1R1, CARD9, IL36R, NR5A2, APEH, GNA12, PUS10, INAVA, IL10, TTL, NFKB1, DAP, TNFSF15, LSP1, RTEL1, CCNY,
PTGIR, GPR35, MST1, PARK7, BSN, NKX2-3, SFMBT1, MAML2, GSDMB, TCF4, ZFP90, PLCL1, IL17REL, IL7R, DENND1B, IL26, ADAD1, UBE2L3, HDAC9, CIITA, BTNL2, SATB2, LAMB1, CACNA2D1, FOS,
PLCG2, DSCAM, ESRRG

Link: http://jjwanglab.org/gwasdb/gwasdb2/gwasdb2/go_trait/DOID:8577
